Organism: Homo sapiens
Source: Harmonizome dataset Sanger Dependency Map Cancer Cell Line Proteomics
Set type: cell line
Association: gene-cell line associations by differential expression of genes across cell lines
Measurement: protein expression by mass spectrometry

Higher abundance (98):
RAVER1, PRKAB1, COL3A1, IKBKB, TCEA1, NR3C1, PTRHD1, ZFAND1, ARID1B, CHRAC1, FABP5, KRT1, FAM120B, PAG1, SOCS2, MRPL2, PSMB4, CHCHD7, APPL2, ELF1, INTS5, SRCAP, CIZ1, GBE1, PSMB3,
PSMB10, NHLRC2, BMP2K, UHRF1, AP3D1, MBNL1, TGS1, SBNO1, HGH1, NUDCD1, POLR3C, RNY3P9, PUF60, GINS4, RNASET2, GINS3, EFR3A, TONSL, POU6F2, PTPRN2, CENPH, YY1, EIF2B4, SNX2, FAIM,
HPGD, LAP3, CSF3, CHAC2, PYGL, PPM1D, CCDC73, POP1, PTER, HSF1, C8orf33, ASH2L, TATDN1, POP4, ZNF706, SCRIB, PPM1F, QTRT1, MYO18A, KRABD3, MAX, INVS, GSDMD, NEK9, LOC102723922,
PDLIM1, HACD3, MCM4, LOC100507393, CETN3, PTDSS2, BCR, MCM3, DCK, EIF4EBP1, LAMA1, PABPC1L, ZHX2, PPIL2, HSP90AA4P, RPIA, CTSH, CHMP7, SNX9, OTUD6B, ARHGAP17, TOP2B, UBE2V2

Lower abundance (96):
- VKORC1L1 (vitamin K epoxide reductase complex subunit 1L1)
- FAM193B (family with sequence similarity 193 member B)
- NXN (nucleoredoxin)
- NSMCE1 (NSE1 component of SMC5/6 complex)
- GSTK1 (glutathione S-transferase kappa 1)
- MRRF (mitochondrial ribosome recycling factor)
- FAM20B (FAM20B glycosaminoglycan xylosylkinase)
- XPC (XPC complex subunit, DNA damage recognition and repair factor)
- ZFAND3 (zinc finger AN1-type containing 3)
- ARMC10 (armadillo repeat containing 10)
- NUCLEOLINP2 (nucleolin pseudogene 2)
- TOMM22 (translocase of outer mitochondrial membrane 22)
- SLC39A10 (solute carrier family 39 member 10)
- ETFDH (electron transfer flavoprotein dehydrogenase)
- TCN1 (transcobalamin 1)
- INTS9 (integrator complex subunit 9)
- CST3 (cystatin C)
- SORT1 (sortilin 1)
- ADGB (androglobin)
- TMEM214 (transmembrane protein 214)
- SLC25A46 (solute carrier family 25 member 46)
- HIBADH (3-hydroxyisobutyrate dehydrogenase)
- CYCS (cytochrome c, somatic)
- XPNPEP1 (X-prolyl aminopeptidase 1)
- ERLEC1 (endoplasmic reticulum lectin 1)
- AP2M1 (adaptor related protein complex 2 subunit mu 1)
- CTNNA1 (catenin alpha 1)
- APLF (aprataxin and PNKP like factor)
- GFM2 (GTP dependent ribosome recycling factor mitochondrial GFM2)
- PPP2R5D (protein phosphatase 2 regulatory subunit B'delta)
- MT-ATP8 (mitochondrially encoded ATP synthase 8)
- STX5 (syntaxin 5)
- CDK12 (cyclin dependent kinase 12)
- CGN (cingulin)
- SYNJ2BP (synaptojanin 2 binding protein)
- PTPRA (protein tyrosine phosphatase receptor type A)
- ORC2 (origin recognition complex subunit 2)
- GOLGA2 (golgin A2)
- PTBP3 (polypyrimidine tract binding protein 3)
- SLC25A6 (solute carrier family 25 member 6)
- SYNGR2 (synaptogyrin 2)
- GPAA1 (glycosylphosphatidylinositol anchor attachment 1)
- SCFD1 (sec1 family domain containing 1)
- USP47 (ubiquitin specific peptidase 47)
- NCBP1 (nuclear cap binding protein subunit 1)
- NUDT19 (nudix hydrolase 19)
- ANXA5 (annexin A5)
- NEGR1-IT1 (NEGR1 intronic transcript 1)
- KLHL7 (kelch like family member 7)
- USE1 (unconventional SNARE in the ER 1)
- SVIP (small VCP interacting protein)
- AAGAB (alpha and gamma adaptin binding protein)
- THOC7 (THO complex subunit 7)
- MRPL16 (mitochondrial ribosomal protein L16)
- HPCAL1 (hippocalcin like 1)
- CHP1 (calcineurin like EF-hand protein 1)
- MRPL33 (mitochondrial ribosomal protein L33)
- CDH2 (cadherin 2)
- GTF2E2 (general transcription factor IIE subunit 2)
- MESTP4 (mesoderm specific transcript pseudogene 4)
- RHOC (ras homolog family member C)
- ATP2A2 (ATPase sarcoplasmic/endoplasmic reticulum Ca2+ transporting 2)
- MIPEP (mitochondrial intermediate peptidase)
- LOC440792
- ZZZ3 (zinc finger ZZ-type containing 3)
- SFXN1 (sideroflexin 1)
- KMT2A (lysine methyltransferase 2A)
- TSC22D2 (TSC22 domain family member 2)
- TMED7 (transmembrane p24 trafficking protein 7)
- GOLGB1 (golgin B1)
- RAB1B (RAB1B, member RAS oncogene family)
- DSTN (destrin, actin depolymerizing factor)
- SCG5 (secretogranin V)
- MED12 (mediator complex subunit 12)
- CEP97 (centrosomal protein 97)
- PGRMC1 (progesterone receptor membrane component 1)
- DCP2 (decapping mRNA 2)
- COX20 (cytochrome c oxidase assembly factor COX20)
- RNA5SP422 (RNA, 5S ribosomal pseudogene 422)
- LOC105377427
- DAZAP1 (DAZ associated protein 1)
- CDC42EP4 (CDC42 effector protein 4)
- UBP1 (upstream binding protein 1)
- PEX14 (peroxisomal biogenesis factor 14)
- DHX36 (DEAH-box helicase 36)
- HSPA5 (heat shock protein family A (Hsp70) member 5)
- LOC102724978
- NDUFAF1 (NADH:ubiquinone oxidoreductase complex assembly factor 1)
- RAB14 (RAB14, member RAS oncogene family)
- NSDHL (NAD(P) dependent 3-beta-hydroxysteroid dehydrogenase NSDHL)
- CMAS (cytidine monophosphate N-acetylneuraminic acid synthetase)
- MRPL52 (mitochondrial ribosomal protein L52)
- PRRC1 (proline rich coiled-coil 1)
- ATP6AP1 (ATPase H+ transporting accessory protein 1)
- PTPRE (protein tyrosine phosphatase receptor type E)
- PEX11B (peroxisomal biogenesis factor 11 beta)

Gene list: BV-173
cell line derived from Chronic Myelogenous Leukemia Tumour (Cell Model Passports, SIDM00962)
Link: https://cellmodelpassports.sanger.ac.uk/passports/SIDM00962
